# Rap protein signal transduction

Organism: Gallus gallus
Source: Gene Ontology annotations
Aspect: biological process
Evidence codes: IBA biological aspect of ancestor; IEA electronic annotation

An intracellular signaling cassette in which a small monomeric GTPase of the Rap subfamily relays a signal.

Genes annotated directly (8):
- A0A8V0Z084: involved in, IBA; IEA
- RAP1A (RAP1A, member of RAS oncogene family): involved in, IEA
- RAP1B (RAP1B, member of RAS oncogene family): involved in, IBA; IEA
- RAP2A (RAP2A, member of RAS oncogene family): involved in, IEA; IBA
- RAP2B (RAP2B, member of RAS oncogene family): involved in, IEA; IBA
- RAPGEF2 (Rap guanine nucleotide exchange factor 2): involved in, IEA
- RAPGEF3 (Rap guanine nucleotide exchange factor 3): involved in, IBA; IEA
- SGSM3 (small G protein signaling modulator 3): involved in, IEA

Genes annotated directly: involved in, IBA (4):
RAPGEF1, RAPGEF5, RAPGEF6, RAPGEFL1

Identifier: GO:0032486
Parent terms: is a small GTPase-mediated signal transduction
